Organism: Homo sapiens
Source: Enrichr library GeDiPNet 2023
Set type: genes associated with a disease
Resource: http://gedipnet.bicnirrh.res.in/

Genes (21):
- ALDH5A1 (aldehyde dehydrogenase 5 family member A1)
- CASR (calcium sensing receptor)
- CIZ1 (CDKN1A interacting zinc finger protein 1)
- COL6A3 (collagen type VI alpha 3 chain)
- DRD2 (dopamine receptor D2)
- FTL (ferritin light chain)
- GCH1 (GTP cyclohydrolase 1)
- GLRA1 (glycine receptor alpha 1)
- GNA11 (G protein subunit alpha 11)
- GNAL (G protein subunit alpha L)
- HINT1 (histidine triad nucleotide binding protein 1)
- KCNA1 (potassium voltage-gated channel subfamily A member 1)
- KCTD17 (potassium channel tetramerization domain containing 17)
- KMT2B (lysine methyltransferase 2B)
- PRKRA (protein activator of interferon induced protein kinase EIF2AK2)
- PRRT2 (proline rich transmembrane protein 2)
- SGCE (sarcoglycan epsilon)
- TBC1D24 (TBC1 domain family member 24)
- TBP (TATA-box binding protein)
- THAP1 (THAP domain containing 1)
- TOR1A (torsin family 1 member A)

Gene set: Writer`s Cramp
